Organism: Homo sapiens
Source: Enrichr library Rare Diseases AutoRIF Gene Lists
Set type: genes associated with a disease
Resource: https://amp.pharm.mssm.edu/geneshot/

Genes (103):
POLE, NODAL, SRF, PTEN, ADM, GNA11, FOXP3, PMEL, SOX10, BAX, WT1, CFP, FGF2, PTGS2, IDE, MTOR, MYB, RREB1, HRAS, TRPM1, C3, PALM, EGF, TTPA, POR,
CEACAM5, CAD, HLA-A, OLAH, CDKN2C, ABO, POMC, PCNA, NRAS, NTRK1, PIK3CA, GEM, NF1, CDKN1A, TP53, CD68, MITF, PAM, MKI67, FGFR3, NES, BRCA1, ICAM1, IRF4, BRAF,
CCND1, S100A6, FGF23, MC1R, MYC, VEGFA, BIRC5, KRAS, RPE, CDKN1B, SRI, CDK4, AMN, ANG, MLANA, FAS, CDKN2A, BCR, HP, GNAQ, SLN, EGFR, TNF, BOLL, STAR,
ROS1, NME1, CD1A, BAD, ALK, REN, CD34, LGALS3, RHO, HGF, TERT, GAN, KIT, LAT, PRKAR1A, MAL, NGF, ITCH, BAP1, MIB1, AFP, MARCO, GAL, KY, CD44,
MSN, CD4, RET

Gene set: Halo nevi
